Organism: Homo sapiens
Source: Enrichr library HMDB Metabolites
Set type: enzymes and proteins linked to a metabolite
Resource: http://www.hmdb.ca/downloads

Genes (11):
ENTPD8 DTYMK NT5C NT5C1B TK1 ENTPD1 NT5C3A ENTPD3 TYMS NT5C1A NT5M

Gene list: C10H13N2O7P (HMDB01570)
